Nasal chondritis
Homo sapiens, Human Phenotype Ontology gene annotations

Inflammation of the cartilage of the nose.

Identifier: HP:0033380
Synonyms: Nose chondritis
Parent terms: is a Chondritis; is a Abnormality nasal septum cartilage morphology

Genes with this phenotype in their diseases (1):
- UBA1 (ubiquitin like modifier activating enzyme 1): VEXAS syndrome (OMIM:301054, 16/25)
